Townes-Brocks syndrome
Homo sapiens, Enrichr library Rare Diseases GeneRIF Gene Lists

Set type: genes associated with a disease
Resource: https://www.ncbi.nlm.nih.gov/gene/about-generif

Genes (14):
DACT1, GLI3, HNF1B, NANOG, PAX2, SALL1, SALL2, SALL3, SALL4, SHH, SIX1, SUMO1, TERF1, UBE2I
